Organism: Mus musculus
Source: RegNetwork

Targets (984):
1600012H06Rik 5031439G07Rik 5430421N21Rik 9930012K11Rik Aak1 Abcb9 Abcc1 Abcc10 Abcc5 Abcg1 Abi3 Abl2 Acer2 Acot11 Acrbp Acta1 Actg1 Actr2 Acvr1b Acvr1c Acvr2a Adamts12 Adamts15 Adamts5 Adamts6
Adamts8 Adh4 Adipor2 Adrb1 Adrb2 Adrb3 Aen Agap1 Agbl2 Ago4 Ahctf1 AI464131 AI597468 AI846148 Aifm3 Akap6 Aldh6a1 Alox12 Amelx Amer3 Ammecr1l Amot Angptl2 Ankfy1 Ankrd49
Ankrd52 Aopep Ap1s1 Ap2s1 Apba1 Apbb3 Aqp4 Ar Araf Arhgap12 Arhgap20 Arhgap26 Arhgap28 Arhgef15 Arid1b Arid3a Arid3b Arid3c Arl4d Arl5a Armc8 Arpp19 Arrdc4 Asap1 Atg16l1
Atg4b Atosb Atp1a3 Atp2a2 Atp2b3 Atp2b4 Atp8b4 Atxn1l Atxn7l3b AU019823 AW549877 B3galt1 B3gat1 B3gat3 B3gnt1 Bach1 Bahd1 Banf2 Bcap29 Bckdk Bcl2l1 Bcl7a Bcl7c Begain Best2
Bicc1 Bin3 Blmh Bloc1s6 Braf Brd3 Brwd1 Bsg Bsn Btbd3 Btbd9 Btg2 Bzw1 Bzw2 C2cd2l C77370 Cacfd1 Cacna1d Cacna1e Cacnb4 Cadm2 Calm1 Calu Cap1 Capn6
Capns1 Cask Caskin1 Casp3 Cbx2 Cbx5 Ccdc25 Ccdc60 Ccnd1 Ccnd2 Ccnj Ccny Ccnyl1 Ccr7 Cd164 Cd200r1 Cd276 Cd96 Cdc25a Cdc34 Cdv3 Cecr2 Cemip2 Cep120 Cep135
Cep152 Cep164 Cercam Cgnl1 Chd4 Chd9 Chp1 Chrd Chrm1 Chst3 Clasp2 Cldn12 Clp1 Clpb Cnnm4 Cnot2 Cnppd1 Cntrl Coil Col14a1 Col15a1 Col1a2 Col24a1 Col27a1 Col4a1
Col4a2 Col4a5 Col5a2 Cox7b Cpa4 Cpd Cpeb2 Cpeb3 Cpm Cpsf4 Crb2 Crb3 Crct1 Crem Crk Crtac1 Crtap Cry2 Csnk1d Csnk2a1 Csrnp2 Ctdspl2 Ctns Cyb561d1 Cyp46a1
D630008O14Rik D7Ertd443e Dab1 Dagla Dapk1 Dcaf15 Dcun1d2 Dcun1d3 Dcx Ddi2 Ddn Ddost Ddx19a Ddx19b Dema1 Dennd6b Dgka Dhx15 Dhx57 Diaph2 Dkk3 Dlc1 Dlgap1 Dlgap4 Dlst
Dmd Dmp1 Dmrtc2 Dnaja2 Dnajb12 Dnajb9 Dnajc1 Dnase1l2 Doc2a Dock3 Dot1l Dpf2 Dpp3 Drc5 Dst Dtx2 Dtx4 Dusp1 Dusp16 Dusp22 Dusp4 Dusp6 Dusp7 Dusp9 Dyrk1a
Dzip1 E2f2 E2f5 E2f6 Eda Edem3 Edn1 Eea1 Efhd2 Efnb1 Egln2 Eif1b Eif4g1 Eif4g2 Eif5b Eif6 Elovl4 Elp1 Emid1 Entpd7 Entrep2 Eogt Epb41l1 Epha4 Epha7
Eps8 Epx Ercc6 Ergic1 Ero1a Espl1 Esr2 Esrrb Esyt1 Etnk1 Etnk2 Ezh2 Fabp3 Fam135a Fam184b Fam43a Farp1 Fas Fasl Faxc Fbxl12 Fbxl14 Fbxo30 Fbxo32 Fbxo38
Fcgbpl1 Fcho1 Fgd6 Fgf4 Fhip2b Fign Fmn1 Fndc3a Fndc3b Fnip1 Fnip2 Foxp2 Fras1 Frem2 Frmd4b Frmd5 Frs2 Gabpa Gabra6 Gale Galnt1 Galnt2 Gas7 Gatm Gbf1
Gcnt4 Gdap2 Gdf6 Gdpd1 Get3 Gga3 Ghr Gipc1 Gk Gm10128 Gm904 Gnal Gng5 Gnptab Gns Golga7 Golph3 Golt1b Gpat4 Gpatch2 Gpatch3 Gpcpd1 Gpr137 Gpr137b Gpr156
Gpr157 Gpr45 Gprc5c Gpx7 Gramd1c Greb1 Greb1l Grid2ip Grik2 Grin2b Grpel2 Grxcr2 Gtf2a1 Gtf2i Gxylt1 Habp4 Hand1 Hap1 Has2 Hdgfl3 Hdlbp Hectd2 Hic1 Hic2 Hif1an
Hif3a Hk2 Hlf Hmcn1 Hmga1 Hmga1b Hmga2 Homer2 Hook1 Hoxa1 Hoxc9 Hoxd1 Hsd3b2 Hspb2 Htr4 Idh2 Idnk Igdcc3 Igdcc4 Igf1 Igf1r Igf2bp1 Igf2bp2 Igf2bp3 Iglon5
Igsf1 Igsf9 Ikbke Ikzf2 Il10 Il12a Il13 Il1a Il36rn Il6 Ildr1 Impg2 Ing3 Inhbc Ino80d Inpp5a Inpp5j Insr Ints2 Ints6l Iqcb1 Iqgap2 Iqgap3 Itgb3 Itsn1
Izumo1r Josd2 Katnbl1 Kcnc1 Kcnc2 Kcnc3 Kcnc4 Kcnk18 Kcnk4 Kctd17 Kctd21 Kdm3a Kdm6b Khsrp Kif21b Kif2a Klc4 Klf14 Klf8 Klhdc8b Klhl13 Klhl23 Klhl24 Klhl31 Klhl6
Klhl9 Klk10 Klkb1 Kmt2e Kremen1 Krt16 Lalba Lbh Lbr Lcor Lcorl Leprotl1 Letmd1 Lgals1 Lgr4 Lhx9 Limd1 Limd2 Limk2 Lin28a Lin28b Lingo1 Lingo2 Liph Lipt2
Lmbr1l Lmx1a Lonrf3 Loricrin Loxl3 Lpgat1 Lratd2 Lrfn4 Lrig1 Lrig2 Lrig3 Lrp5 Lrrc20 Lrrc58 Lrrfip1 Lrrn3 Lsm11 Ltn1 Luc7l3 Ly6g6c Lyzl4 Macf1 Mad2l2 Mamstr Map3k1
Map3k3 Map3k9 Map4k3 Map4k4 Mapk6 Mapk9 Marveld2 Masp1 Matcap1 Mbd6 Mbtd1 Mbtps2 Mdfi Mecp2 Med8 Meis3 Mex3a Mga Mgat4a Mgll Mid1 Mief1 Mif4gd Mindy2 Mll2
Mllt10 Mmp11 Mnt Mob4 Ms4a13 Msi2 Msr1 Mtpn Mxd1 Myc Mycbp Mycl Mycn Myo1f Myrip Naa30 Nap1l1 Napepld Nat8l Nceh1 Ncoa3 Ndst2 Ndst3 Nedd4l Nefm
Nek3 Nell2 Nemp1 Neo1 Nfatc3 Nfia Nfxl1 Ngf Nid2 Nipal1 Nipal4 Nkap Nkd1 Nkiras2 Nlk Nme4 Nme6 Nod2 Nol4l Nova1 Npepl1 Nphp3 Nr6a1 Nrarp Nras
Nrbp1 Nrf1 Nrg1 Nrk Nrp2 Nrtn Nrxn2 Nsd1 Nsmce2 Ntn1 Numbl Nxt2 Odz2 Olr1 Onecut2 Onecut3 Oprm1 Osmr Otof Oxa1l P2rx1 P4ha2 Pak1 Pald1 Palm3
Panx2 Papolg Pappa Pard6b Parp16 Pax3 Pbx1 Pbx2 Pbx3 Pcdh19 Pcdh20 Pcnx3 Pcsk5 Pcyt1b Pde1c Pdgfb Pdpk1 Penk Pgap4 Pgm2l1 Pgrmc1 Phf8 Piga Pik3ip1 Pitpnm3
Pla2g15 Plagl2 Pld3 Pld5 Plekha4 Plekhg6 Plekhh1 Plekho1 Plpp6 Plxna4 Plxnc1 Plxnd1 Pnkd Poglut1 Pogz Polr3d Ppargc1a Ppargc1b Ppl Ppm1f Ppme1 Ppp1r16b Ppp1r3f Ppp2r2a Ppt2
Pptc7 Prdm1 Prdm2 Prkab2 Prkar2b Prlr Prmt2ip Prodh Prpf38b Prps1 Prr14l Prr18 Prrg3 Prrx1 Prss22 Prtg Psd3 Psg17 Psors1c2 Pth Ptprd Ptpru Pxdn Pygo2 Qars1
Rab11fip1 Rab11fip4 Rab15 Rab40c Rab5b Rab6b Rab8b Rabl3 Ralb Rasgrp1 Rasl10b Rb1 Rbfox1 Rbfox2 Rbm38 Rbpj Rcc2 Rcn1 Rdh10 Rdx Reep1 Retreg3 Rfx6 Rgs16 Rgs8
Rgs9bp Rictor Riok3 Rnf170 Rnf20 Rnf38 Rnf44 Rnf5 Rnf7 Ro60 Robo2 Rorc Rp1 Rpia Rpsa Rpusd3 Rragd Rrm2 Rrp12 Rspo2 Rtca Rtl3 Rufy3 Runx1t1 Sack1g
Sall3 Sall4 Samtor Sbk1 Sbno1 Scd2 Scn11a Scn5a Scn8a Scyl3 Sdk1 Sec14l1 Sec16b Sec24c Sema3f Sema4c Sema4f Sema4g Senp2 Senp5 Serpina3c Sertad3 Sfmbt1 Sgms1 Sh2b3
Shkbp1 Siral2 Sirpa Skida1 Skil Slamf6 Slc10a6 Slc10a7 Slc12a9 Slc14a2 Slc16a14 Slc16a9 Slc20a1 Slc22a23 Slc25a18 Slc25a24 Slc25a27 Slc26a3 Slc2a12 Slc30a1 Slc30a4 Slc31a1 Slc31a2 Slc33a1 Slc35c1
Slc35d2 Slc38a9 Slc4a4 Slc4a7 Slc4a8 Slc5a6 Slc5a9 Slc60a1 Slc66a1 Slc6a1 Slc6a15 Slc6a5 Slc7a14 Slc8a2 Slc8b1 Slc9a9 Slco5a1 Slf2 Slitrk5 Smarcad1 Smarcc1 Smim3 Smyd4 Snap23 Snx16
Snx30 Soat2 Socs1 Sort1 Sowaha Sox13 Sp8 Spata18 Spata2 Speg Spred3 Spryd4 Sptbn4 Srebf2 Srek1 Srgap3 Ssh1 St6gal1 St8sia1 Stab2 Stard3nl Stat2 Stimate Stk36 Stk39
Stk40 Stox2 Strbp Stx17 Stx3 Stxbp5 Styk1 Sub1 Surf4 Swt1 Syncrip Syt1 Syt11 Syt7 Tab2 Taf5 Taf9b Taok1 Tarbp2 Tbkbp1 Tbx5 Tcf21 Tcn2 Tcta Tead3
Tead4 Tecpr2 Tet2 Tet3 Tgds Tgfbr1 Tgfbr3 Thbs1 Thoc1 Thoc2 Tia1 Timm17b Tlnrd1 Tmc7 Tmed5 Tmem107 Tmem121b Tmem167 Tmem198b Tmem231 Tmem41a Tmem65 Tmod2 Tmpo Tmprss11f
Tmprss2 Tmx4 Tnfaip3 Tnfaip8l3 Tnfrsf1b Tnik Tob2 Tor1aip2 Tpp1 Trabd Trappc1 Trhde Trib1 Trib2 Trim33 Trim41 Trim67 Trim71 Trmt11 Trpc7 Trpm6 Tsc1 Tsc22d2 Tspan18 Tspan2
Ttc14 Ttll4 Ttr Tusc2 Tut4 Txlna Txlng Ubn2 Ugcg Uggt1 Uhrf2 Ulk2 Unc5a Unc93a Usf2 Usp12 Usp21 Usp24 Usp32 Usp38 Usp47 Usp49 Usp5 Uspl1 Utrn
Vamp1 Vash2 Vav3 Vcf1 Vps26b Vsnl1 Vstm5 Wasl Wdr37 Wnt1 Wnt9a Wnt9b Xirp1 Xk Xkr8 Xpo7 Xpot Xylb Yeats4 Yod1 Ypel2 Ythdf3 Zbtb10 Zbtb16 Zbtb26
Zbtb39 Zbtb5 Zc3h3 Zc3hav1l Zcchc3 Zdhhc21 Zfp248 Zfp275 Zfp280b Zfp282 Zfp300 Zfp322a Zfp341 Zfp354a Zfp354b Zfp362 Zfp462 Zfp473 Zfp512b Zfp516 Zfp553 Zfp583 Zfp644 Zfp689 Zfp697
Zfp710 Zfp740 Zfyve16 Zfyve26 Zmat4 Zscan12 Zswim4 Zswim5 Zzz3

Regulator: mmu-let-7b-5p
